Transcription factor: Stag1 (STAG1 cohesin complex component) (part 2 of 2)
Species: Mus musculus
Database: TFLink, small- and large-scale evidence

Targets, continued:
Midn Heatr1 Aqp8 Abca3 Ogfod3 Plac1 Rrm2 Gcnt1 Cbln2 Itih1 Stk25 Gspt1 Zfp526 Zc3h18 Clcn6 Itgal Cutal Rnasel Srsf9 Zranb1 Fchsd2 Ido2 Usp2 Ppp2r3d Rfwd3
St8sia6 Retreg2 Sik2 Prss36 Wdr45b Flnb Eif1b Cdc40 Tctn3 Lgr6 Mrpl30 Plxna2 Vars1 Cpe Zbed3 Defb21 Drc12 Pgam1 Fmod Golim4 Cdc42se1 Lonp1 Cuedc2 Snap47 Cacnb2
Cdc42bpb Aox3 Rabgap1l Trbv5 P2rx2 Ankrd33 Fmo4 Naf1 Trim46 Dhx9 Slc9a4 Hint2 Dstyk Acer2 Ahctf1 Ca5a Cfap210 Pcdhgb7 Coq2 Rnf185 Sec62 Anxa7 Mrps31 Lysmd1 Atp2c1
Aamdc Ap1m1 Tasp1 Ncapg Eid2 Scg3 Synj2 Mpo Vps16 Neurl1a Gltp Cdkl3 Prkag3 Rbp7 Schip1 Cox14 Mastl Slc35a2 Trav6-1 Lrrd1 Bcl11b Ethe1 Fgl2 Slx1b Ksr1
Bbs12 Adamtsl4 Clpx Smarcc2 Lyzl6 H2ac8 Wnt7a Smyd4 Anapc16 Rps20 Vps36 Dhx34 Cog6 Larp7 Rab3c Trib3 Prdm1 Rab5if Zwint Mtnd5 Vipr1 Epha1 Fkbp1a Trpm5 Tcea1
Mtdh Crls1 Zhx2 Gm10190 Hpca Aldh2 Cenpk Tsfm Tssk6 Asphd2 Trappc2b Gm21738 Osbpl2 Api5 Ceacam10 Padi2 Notum Rpl35a Pcsk2 Egf Ppcdc Irs1 Ift172 Bud13 Neto1
Epb41l1 Pcdh1 Gm20695 Stradb Dynlrb2 Zfp563 Gm5617 Kat14 Stxbp3 Defb36 Slc1a2 Qars1 Lrrc8d Fmnl1 Nek4 Ptprm Map6d1 Pcdh10 Kat6a Nup133 Gm27029 Calhm5 Brme1 Ccbe1 Carmil1
Gnb1l Pank2 Drc2 Tmem102 Npdc1 Vma12 Stag2 Trappc5 Gpr180 Mapk1ip1l Vps41 Hdgfl1 Vps33a Dennd10 Zc3h12d Jmjd4 Tbc1d22a C1ql2 Itpr2 Zbtb20 Foxs1 Pnpla8 Zfp87 Pla2g1b Gtpbp4
Kifc3 Casz1 Eri1 Uck1 Lrrc23 Slc19a1 Pigc Abhd14a Farp1 Phtf1 Nxn Ezh1 Med27 Akt1 Fam110c Krt8 Cdyl Bmal1 Rps23rg1 Aup1 Btbd7 Otud3 Katnb1 Tesk2 Cstad
Slc4a5 Tmem19 Sclt1 Obsl1 Ppm1h Ctsh Tmem161a Sh3rf3 Ssc4d Casr Ncdn Drosha Vps26c Commd2 Whr1 Ntn3 Cops2 Llgl2 Ube2q1 Smim45 Esd Kdelr1 Zfp677 Rnf215 Pygb
Jakmip1 Ahrr Gata3os Gsta3 Ephb6 Myo5b Hoxc10 Nova2 Tspyl3 Rnf152 Rbm17 Pdzd9 Ift54 Pold1 Taf6l Dmd Zfp583 Psme4 Psenen Ankib1 Ube2e3 Hspb6 Slco3a1 Prss23 Pabpn1
Ca7 Tctn1 Slc9a8 Lrrn1 Mrps28 C1rb Gtf3c6 Zfp488 Mrtfb Psmb1 Edar Bcas2 Baiap3 P2ry6 Slc30a9 Kcnip4 Xrn1 Hcfc1 Ralgps2 Ube2l3 Pik3r1 Endov Matn3 Trmt5 Col26a1
Sdk1 Sdf4 Otud5 Pigz Nfatc2 Hexd Hnrnph3 Ppp1r14a Bdh1 Abi1 Mbnl3 Gls Rab11a Smarcd3 Slc8a3 Spata1 Kif2c Blzf1 Mrtfa Lsmem1 Scaf11 Plaat3 Cxcl2 Ect2l Stxbp2
Erich6b Mtr Pvalb Myl12a Dtwd2 Nek3 Dock3 Spring1 Pcdha3 Gpx8 Kdm8 Arl4c 1700056E22Rik Hbq1a Xrcc6 Tmx4 Ralbp1 Cdh6 Ttyh1 Fahd1 Nr1d2 Tsen15 Neurl2 Pnpla7 Eci1
Jup Leng8 Ccdc121 Ltbp4 Ankrd13d Pdf Dbf4 Zbtb34 Bccip Epha3 Atp13a3 Lrrc28 Slc30a5 Fstl5 Pcdhb11 Kidins220 Gdap2 Idh2 Ephx1 Mink1 Pou2af3 Stmn4 Rnf2 Mul1 Ptprn2
Oat Trim80 Rhog Traf6 Ate1 Polh Bcas3 Nipal2 Cep152 Ncoa5 Trnt1 Tshr Cdk17 Il12b Zfp595 B9d2 Cdh23 Adam2 Zfp791 Wars1 Ropn1l Igkj5 Mrps5 Mindy2 Ap3s2
Gtf2h4 Phlpp2 Aatf Babam2 Rarg Fbrsl1 Sh3gl3 Tbx20 Tmem208 Cfap410 Asf1a Il1rapl1 Krit1 Mrps14 Ccne2 Cabcoco1 Ndufb2 Pipox Phyh Bscl2 Fbxl2 Adarb1 Plekhm3 Gpatch2 Nup153
Mafa Trib1 Arhgap8 Pex12 Usp36 Fanci Fgfr1 Emsy Vipas39 Peg10 Cdk13 Rccd1 Atp2a2 Epas1 Arhgef40 Cdc42se2 Tmem209 Arrb2 Zfp345 Zbtb44 9130213A22Rik Kdm5c Dtnb Bcl6 Rxfp3
Cyb5r1 Dnmt3a Epc2 Dnmt1 Ywhaz Shisa3 Scpep1 Asap2 Nmbr Parp4 Ppp4r3b Slc35f1 Tnfrsf18 Fancl Vegfa Ahcyl1 Sema3g Reps1 Trappc3 Aipl1 Extl3 Slc6a6 Mrps7 Trappc2l Tox
Rhpn2 Slc33a2 Alox5 Pcdhb4 Atxn7l1 Efcab14 Thtpa Upf3a Erg28 Arih1 Nop14 Znrf1 Ube3d Cntn2 Cebpd Usp47 Samd12 Tyw3 Ache Wnt5b Tfrc Sh3bp2 Aebp2 Dhx30 Lamc3
Ccdc124 Eef1akmt4 Cdc25a Brinp3 Acad12 Brdt Msl3 Bche Exosc4 Clpp Gpr39 Bclaf3 Cerk Vwf Nek1 Slc25a36 Lmtk2 Trappc9 Ift46 Mrpl55 Galnt2 Minar1 Grik2 Fat1 Baz1b
Oma1 Tnfrsf17 Mrps15 Cdk20 Abcc6 Tatdn1 Wnt5a Mrgpre Slc75a1 Coprs Nsg2 Ppfibp2 Dmbt1 Arv1 Tmbim4 Ccr5 Ugdh Arhgap29 Zc3hav1l Cemip Ptprd Rapgefl1 Wdfy2 Slc16a11 Dad1
Dnajc9 Itprid2 Rabl2 Dtl Rbms1 Ddx19b Cmah E130116L18Rik Rapgef1 Hcn3 Gtpbp10 Or10k2 Psen2 Gm9978 Tdrd5 Dnajb6 Bptf Trmt61a Sptb Atg12 Atxn7l2 Coil Cdkn2a Pfdn4 Flii
Homez Arhgef17 Htr1b Echdc1 Nup205 Fam227b Rffl Gata3 Atg7 Bud23 Fam171a1 Cyb5r2 Zcchc14 Supt7l Tcp11 Cnksr1 Tmem108 Mthfr Robo3 Gm15446 Dus1l Necab1 Hdac4 Mapre1 Sema3d
Magi3 Actn4 Slc4a4 Dmrt1 Rhd Trmu Sema3f H2ac22 Tmem14c Kars1 Upk3bl Disp1 Eif2s3x Ankrd2 Cisd2 Bend6 Lztr1 Amigo3 Coa7 Lrrc41 Bola3 Fhod1 Tbrg1 Sars2 Rasl2-9
Degs2 Pet117 Thap11 Smim8 Sat1 Wdr26 Purg Gpr153 Krr1 Akr1b1 Pgam5 Rusf1 Atf7ip 4933415A04Rik Cbl Rps19 Ppip5k1 Gm3086 Eno2 Gapdh Elapor2 Ptgfrn Meis1 Tm7sf2 Ttc5
Akap13 Helq Hsp90ab1 Arfgap1 Gm10032 Ankrd35 Micu1 Bcl7b Cdadc1 Ror1 Vwa5b2 Acly Smurf2 Agbl5 Thoc1 Pcdha11 Tchp Khdrbs2 Podn Ndufaf3 C1galt1 Vim Mef2c Fcf1 Lca5l
Dnajc14 Tep1 Wfdc10 Daam1 Mterf1b Myo15b Igkj4 Lamtor4 Zfyve1 Wdr5 Mob1b Fanca Tbc1d1 Srgap2 Gdpd5 Nck2 Gga1 Lyrm4 Wnt16 Gulp1 Slc33a1 Smim29 Unc45a Rint1 Ivns1abp
Pou2f2 Tuba1b Pcdhb19 Adnp Pkd1 Gstm7 Ighv1-76 Mob1a Trim69 Zfp26 Pum3 Hbegf Dmxl1 Cds2 Igf2r Sumf1 Anapc2 Rbm19 Tmtc2 Rpusd2 Dazap1 Ets1 Acbd4 Prkar2a Src
1700109H08Rik Bcl2l1 Cep19 Zfp575 Gpr161 Arl3 Zfp947 Timm44 Sdc1 Lman2 Por Trim34b Dpcd Slco4a1 Ascc3 Creb1 Snap91 Six1 Adprm Gas7 Foxo1 Mgat5 Skic3 Rft1 Il7
Slc39a14 Ccnd2 Polb Mgrn1 Xylt1 Myo1b Ppp1r10 Commd1b Ect2 Ndufa10 Enpep Bsdc1 Imp4 Swsap1 Adar Eny2 Rabggta Itsn2 Spred2 Slc25a29 Syce2 Gm42878 Mrpl53 Anxa5 Syt1
Arpc3 Adgra2 Xpo1 Chordc1 Sf3b6 Zbtb21 Mdp1 Specc1 Ppm1f Limk2 Pop5 Mboat1 Nr1d1 Eftud2 St18 Hus1 Utp20 Fhip2a Cenpu Slc35a1 Bace2 Phf3 Dhx40 Bag5 Nipsnap1
Socs4 Pcdha9 Nup214 Pex10 Cdk5 Lsm8 Sorbs2 Masp2 Nif3l1 Impa1 Zc3h14 Sorcs2 Dexi Dicer1 Cel Tgif1 Cracd Abcb8 Meiosin Rhbdd1 Sfxn3 Pbx2 Serpinb6a Nsmce2 Ggta1
Exog Tmem67 Srpk2 Mecr Dhrs13 Fubp1 Rgs6 Clu Lrrc14 Mrps33 Gabpb2 Dek Akap5 Grin2c Polr3k Pou5f2 Cradd Tcl1b2 Tpcn1 Aifm3 Ppp1r15a Ino80d Tbc1d10b Srp19 Nipsnap3a
Aplp2 Dcaf13 Slc2a3 Ankrd24 Tnik Ddx56 Mrpl28 Crmp1 Arl4a Airim Vps45 Ciao1 Trib2 Megf8 Ccdc187 Lox Col5a1 Rec8 Magohb Nectin2 Rfc3 Ampd2 Il34 Rnf43 Naip2
Rnf14 Faim E230025N22Rik Msmo1 Fmo5 Ctdspl2 Sel1l3 Prkcq Cspp1 Exoc1 Pak1 Dip2a Zng1 Sox4 Abcc5 Pcolce Kif2a Ctc1 Gtpbp2 Fbxo17 Adcy10 Map3k3 Ube4a Ece2 H60b
Mks1 Klc2 Atg14 Vmn1r27 Spata6l Ints10 Edil3 Egr2 Fstl3 Pla2r1 Neil1 Trdv1 Plekhf2 Mbip Pip4p1 Lrp1b B3galnt2 Itga4 Xpa Srsf7 Bloc1s1 Ino80e Pfdn5 Ap2b1 4930519P11Rik
Ap4e1 Mitf Rhpn1 Tspan13 AI987944 Mbd2 Abhd14b Olfm1 Samd4 Lrrtm3 Nrg4 Rnft1 Pak1ip1 Tmem242 Ift20 Sharpin Ndufa13 Grin3a Psma1 Plcb1 Mmp14 Pdia5 Slc35b1 Zfp503 Fignl1
Qtrt2 Ntrk1 Galnt10 Pcdh18 B4galnt1 Lama1 Tec Hnrnpc Cog5 Ust Sgk1 Tmem87b Ifrd2 Serpinb1a Prdm16 Pcgf5 Ctnnd2 Laptm4b Qtgal Dusp6 Kif14 Aptx Efr3a Ppm1n Wnt1
Rrp7a Zfp457 Tnfrsf11a Pcbd1 Lats1 Acot11 Cntnap5b Zfp710 Klf8 Limch1 Pcdhgb4 Ddx24 Lpcat3 Nub1 Hmgb1 Azi2 Vkorc1 Stpg4 Nell1 Mboat7 Sdha Smagp Nfe2l2 Ube2k Carf
Mmachc Ttc14 Cnih4 Rgs17 Katnip Psmg3 Snrpa1 Rps19bp1 Atic Bicdl2 Znhit6 Dhx32 Pthlh Nucb2 Gm10964 Med19 Mycbp2 Tspear Fbxo34 Dhfr Dcaf6 Rasl12 Slc26a6 Rhot2 Alox5ap
Alg8 2010315B03Rik Gpr27 Hmcn1 Il1rapl2 Gpatch4 Tbr1 Lhx3 Hapln2 Xtbd1 Ccdc87 Ift52 Smad4 Ttc19 Bola1 Tgfa Dnai2 Zmat5 Mapk9 Cep120 Chst12 Trp53i13 Srsf12 Clptm1l Tmem169
Rapgef2 Hif1a Sgk3 Thrb Pcdhga8 Ubap2 Wdr1 Rae1 Rfpl4b Lmf1 Dcc Cfap97d1 Recql4 Dysf Fbxl19 Cd55 Zfp74 Utp25 Grk5 Znrf2 Alg10 Kbtbd2 Rgs20 Unc80 Abhd12
Arl5c Btbd16 Btnl1 Ctu1 Derl3 Arhgap27 Fh1 Cisd3 Slc29a1 Itpk1 Zbtb40 Ssu2 Zfp385a Dst Rwdd4a Zfp868 Tspyl5 Ct47 Snx15 Naxe Alkbh1 Katnbl1 Rpap1 Mms22l Idh1
Retreg3 Ephb3 Rrbp1 Mrpl45 Ttc39a Tnfaip8l2 Zzz3 Gm28041 Cacna2d3 Zim1 Ramac Mprip Mcrip1 Foxd1 Xbp1 Glb1l Cux1 Wdr3 Entpd7 Eif5a Polr3gl Lta4h H2ac23 Wdr19 Fbxo38
Rnmt Vegfd Mkln1 Mbd3 Tmem120b Fam120a Fmnl2 Parp12 Zbtb42 Ankrd42 Itgb4 Kcnmb4 Med4 Hes2 Tnni3 Tomm40 H2ac20 D930020B18Rik Nkain4 Snrnp27 Cdv3 Sh3gl1 Comt Tmed9 Wdhd1
Map4 Hipk2 Trappc1 Ldlrap1 Cercam Glod4 Elovl1 Tut7 Abt1 Slc61a1 Fbln1 Cdca3 Cenpo Actb Serbp1 Wrap53 Fam171b Isy1 Insr Ncor2 Kcnip2 Spns1 Pask Stimate Grik4
Cops7a Gm973 Ccnt2 Nol4 Ror2 Sncb Ehd2 Polr2i D430019H16Rik Ddx41 Vcan BB014433 Gjb4 Tmem150c Pafah2 Ddx43 Sdhc Mro Rps6ka1 Fcgbp Zc3h13 Prkaa2 Gad2 Mcl1 Aasdh
Stk40 Cx3cl1 Fuz Tbata Lrrc59 Parp6 Zscan10 Nmnat1 Smim5 Gas2l1 Cryzl2 Mxra8 Cwc25 Zfp810 Socs3 Cox6c Oacyl Zfp707 Stx5a Phf8 Zfp809 Klf13 Osgin2 Zfp426 Sack1h
Tstd3 Eeig2 Dhcr24 Tmem259 Hk1 Ift38 Syt11 Ado Slc35e4 Ccdc179 Cfap157 Ablim3 Pard3 Abhd15 Gpn3 Armcx1 Gp1bb Ctbs Psmc6 Zfp948 Cr2 Gprasp1 Trim2 Amd1 Clcn4
Carm1 Rfx1 Rbms3 Sdad1 Med12 Mttp Phkg1 Wdsub1 Atr Gnat1 Timm10 Gm9922 Rgl3 Slc37a1 Cdh13 Slc35e1 Pepf Tmem51 Gm3468 Mxi1 Vstm2l Stxbp5 Dop1b Hnrnpdl Sec61a2
Tmub2 Hecw2 Kctd6 Hoxc13 Prrc2b Rsad1 Tlr1 Tnrc6c Lrrfip2 Ikbkb Hmgn2 Prdm2 Snx31 Eva1c Enkur Esr1 Mtss2 Htr1a Uggt2 Col27a1 Zfp866 Pnmt Ilrun Cdh24 Zfp1
Cdc14b Pnrc1 Hddc3 Alkbh2 Crhr1 Etv4 Wnt11 Clba1 Gng7 Nme2 Ppih Nqo2 Cabyr Adamts8 Sf3b4 Pcdhb20 Slitrk5 Ap2s1 Tbc1d5 Gpr4 Ccin Sdhaf3 Cd2bp2 Gtf2h3 Xpr1
Ubqln4 Ints9 Gadd45b Thap2 Nab2 Zfp703 Phf12 Pcdhb2 Grid2ip Trav6d-4 Rmnd1 Ikbkg Rps6kb1 Atp10b Mideas Stx3 Rpl13 Dync1li2 Shisal2a Pcdha5 Clvs1 Slc25a1 Iqcc Haus4 Uqcc5
Ramacl Pxylp1 Ccdc78 Cox15 Ptch2 Zfp398 Cyp1a1 Tmem43 Tmed5 Aqp5 Aip Pcnx4 Rrh Mtif2 Dido1 Tpm3 Tbl1xr1 Msantd1 Clec11a Zfp64 Tap2 Satb2 Slc23a2 Kdm4b Pop7
Dyrk3 Ndufaf6 4930447C04Rik Afap1l2 Slc6a8 Ro60 Nbn Pm20d2 Foxk1 Brd4 Parm1 Gata3un Abca4 Rpl38 Eps8l2 Dnaja3 Tsr2 Pcdhb7 B3galnt1 Dock10 Uap1 Mcee Zpbp2 Gm49342 Guf1
Dzank1 Gm2a B930094E09Rik Brk1 Dpp6 Gabarap Gramd2b Cops4 Ibtk Nes Plin3 Pcdhga2 Ciao3 Bhlhe40 Pradc1 Cyfip1 Slc46a3 Lrrc8b Vps72 Cacna1s Tbc1d7 Adk Fads2 Lrp8 Rrp36
Sdhaf2 Timm22 Tnrc6a Prepl Aldh1l1 Cbarp Ntrk2 Pafah1b3 Nrf1 Thbs1 Amdhd2 Mknk2 Trmt10a Gosr1 Fnip2 Armcx4 Hnrnpm Arhgap20 Abcg3 Spdye4b Myh10 Man1b1 Pex3 Kif20b Pdlim7
Ctsc Zkscan4 Ccs Pcdha2 Creb3l4 Mcc Ccdc191 Sack1d Tmem260 Mgat1 Rbm7 Phlda1 Myo5a Dnlz Gm42688 Kcnh1 Cog4 Tfcp2l1 Map3k9 Cdc7 Swi5 Rptor Susd4 Rab26 Plec
Coq8a Arf4 Nelfa Kdm4a Tars3 Ccni Uba1 Cpt1b Siae Iqcg Etv5 Rps17 Mcph1 Ghitm Ndrg1 Manf Rwdd1 Ubn1 Psg19 Sugp2 Cog8 Mettl8 Adgrl3 Atp5pb Lingo1
Elovl6 Tle6 Nisch Plekha2 Agbl4 Elf5 Usp5 Apc Sec14l2 Ska3 Myrf Aftph Tsen34 Fhip2b 4930519G04Rik Tufm Chaf1b Cyp39a1 Cask Cog2 Znhit1 Ntan1 Gfus Pfkfb2 Slitrk1
Kctd18 Psat1 Psmd7 Pgbd1 Fhl3 Osbpl7 Kcnd3 Adap1 Kif18a Maml1 Ush1c Pals2 Snx19 Pcnx1 Rybp Tsga10 Foxa3 Them7 Nudt17 Med26 Trappc10 Gm17349 Pou2f1 Hip1 Gpr160
Mtus1 Pcyt1a Mns1 Tmt1a Rtn2 Ccno Cry1 Ap3m1 Acsl1 Usp8 Izumo1 Pkmyt1 Trpc4ap Pgap4 Map3k14 Dnajc22 Trim34a Acat2 Ass1 Cobll1 E2f7 Csnk1a1 Fam135b Ccdc85a Chrm3
Flt3l Scarb2 Fbxo10 Abcd4 Fbxl17 Sgce Tatdn2 Lzic Sbspon Dcaf12 Nrdc Col2a1 Gstm1 Grpr Mapre2 Pcdhga1 Iba57 Vps13d Ercc8 Tmcc3 Klhdc1 Dync2li1 Wnk2 Tmem63c Dapk2
Ramp2 Pnisr Ssbp1 Wdr36 Eed Eif3f Zbtb39 Dctn1 Neu1 Ndst1 Gle1 Mettl21a Zfp606 Macroh2a2 Lrguk Polr1b Tbc1d14 Nrbp1 Exoc2 Foxj1 Ulk3 Rnf32 Rtf1 Naa16 Flrt2
Myo1d Hoxc11 Golga1 St6galnac2 Igkj2 Fance Gm21981 Fbxo45 Iffo2 Spint1 Pcdhgb2 Yipf1 Tmprss12 Cd47 Ddo Ctcfl Mrps26 Clmp Numb Rasal2 Jmjd8 Kif23 S100a13 Mtfr1l Zfp638
Nme7 Abcg1 Bola2 Sft2d2 Gpx4 Zfp839 Cdkn2d Lbh Dclk1 Fbxw7 Ppib Pde8a Stum Plekha6 Ubald1 Lacc1 Eef2kmt Wdr70 Mfng Itga10 Fbxo46 Nelfe Becn1 Psg29 Spry4
Dnah7b Dab2ip Ifit2 Kctd11 Bdh2 Ccdc83 Tmem167 Git2 Dtwd1 Paqr6 Apobr Mapk3 Timm21 Srrm3 Atp2b4 Tsen54 Lrrc24 Meig1 Noc3l Stt3b Akap12 Rxfp2 Cdk5rap2 Rtn4r Ctbp1
Rab2a Piezo1 Chsy3 Usp34 Fndc3b Anks1b Zbtb8b Traip Eri3 Mllt11 Ift25 Mrps18b Ddx55 Mthfsd Akt2 Gm8113 Zfp182 Pdcd10 Sec63 Col23a1 Ipp Erfe Ndufv3 Elob Atp6v1h
Trav6n-6 Gsn Fam168b Jag1 Arhgap18 Chd5 Immp2l Fgf7 Ciapin1 Bicdl1 Clhc1 Klhl11 Ednra Tmem147 Cxcl3 Dvl3 Snx5 Nubp1 Ergic1 Nagk Sult1d1 Foxl3 Nup42 Fig4 Pdss2
Col8a1 Tnfaip3 Ptpre Dusp4 Slc17a5 Slc2a1 Syvn1 Sobp Nfat5 Fbxo36 Pcdha12 Zfp882 Ggps1 Pcdhb10 Zfp579 Atxn3 Gm10447 Rassf8 Gnaq Mrpl39 Popdc1 Rasa4 Muc1 Nod1 Cby3
Cntfr Wdr59 Mettl2 Tmem41b H4c1 Arhgap21 Trnau1ap Smim17 Camta1 Abca15 Myzap Doc2a Rpn2 Camkmt Ifih1 Rnf181 Mycl F3 Ormdl1 Ptbp1 Pitx3 Appl2 Fblim1 Peds1 Gm10718
Dpp7 Clp1 Caskin2 Lyzl4 Irx3 Psmb4 Timm50 Taf15 Oxct1 Trim30b Thada Tomm7 Cfap100 Gm7168 Spsb4 Rnf8 Adrm1 Taf1c Def6 Nrtn Cacng4 Chst5 Klf10 Dhrs7 Def8
Tle4 Gprasp2 Ing5 Copz1 Snw1 Snx30 Abtb2 Sema5a Chd9 Arhgap22 Rpl27a Pwwp2a Ifngr2 Jarid2 Ripk1 Phrf1 A2m Thsd4 Pgap2 Pik3cd 9530068E07Rik Fzd5 Stk38 Slc71a2 Mrps23
Tmem170 Nnmt Mef2b H1f3 Rsrp1 Rpl11 Tmem42 Abhd16a M1ap Brca2 Mfsd8 Vav3 Kcp Olfm3 Klhl35 Tmem275 Stx18 Dalrd3 Vezt Atcay Slc24a4 Mars1 Kdm1b Fen1 Yjefn3
Usp10 Qrich1 Ccdc122 Letm1 Ankhd1 Cutc Pacsin1 Pnkp Coq9 Dhrs4 Loxl4 Ptpa Nudt13 Myg1 Smarca5 Fhod3 Ywhaq Stk26 Dynlt2b Preb Trim30a Renbp Elapor1 Pcdhgb1 Trav8d-2
Hhat R3hcc1l Plp2 Gh Chadl Rhbdl2 Pigu Lias Trim24 Dusp7 Sf3b3 D130043K22Rik Trav3-4 P4hb Gm43552 Tsr1 Heg1 Gimap8 Qrsl1 Elmo1 Hspb2 Chmp2a Coq3 Maea Cdiptos
Trgv3 Tbce Fancc Mmp17 Esr2 Cfap126 Iars1 Adam32 Krt222 Chka Cfap97 Defb29 Itga11 Bnip1 Osbp2 Cwf19l2 Bmi1 Cadm1 Eif4e Rad54l Mapk14 Txndc11 Zbtb47 Npm2 Pde7a
Thumpd1 Rbm18 Cabp1 Grm2 Tra2a Id2 Glyr1 Mettl5 Faap20 Ppm1a Ptgr2 Coro1c Ino80c Grin2d Plekhg4 Ikbke Tmem271rt Tbc1d32 Mydgf Stoml1 Frmd6 Sh3rf1 Ccdc137 Ctbp2 Cpeb4
Whamm Hhip Tns1 Prrt1b Mmp15 Poc5 Dbt Tifa Fyttd1 Map2k3 Rhcg Taf1b Dlc1 Mef2d Chmp6 Chmp1a Galns Srsf2 Gpc6 Golga4 Bcan Dnajc19 Stk38l Armc2 Zfp91
Nufip1 Pkm Pet100 Rapgef6 Coch H2ax Lrch4 Prelid1 Myc Cnnm4 Srsf1 Ccnd3 Narf Tirap Adam33 Gm29427 Lurap1 Cep78 Xab2 Zscan5b Sumo3 Ppp1cb Prrx1 Sap30l Errfi1
Pde4dip Pam Coa4 Ajm1 Frs3 Shisa5 Arhgef1 Tex261 6030498E09Rik Opa3 Styk1 Irf7 Cyhr1 Garem1 Tmem116 Fubp3 Zcwpw1 Mast2 Golga7 Ufl1 Clptm1 Tbc1d24 Pttg1ip Ppwd1 Nop10
Psd2 Mcoln1 Crebrf Tmem222 Tph2 Anapc15 Prr13 Hmox2 Tacstd2 Golga5 Cep350 Dnaaf19 Trbv12-1 Tafa4 Stag1 Cntnap5a Garem2 Dennd2d Rbm46 Trabd2b Gbp4 Top1mt Apoo Coa5 Psma7
Lpin3 Mtap Acap3 Glrb Ctdsp1 Usp29 Clcn7 Tma16 Hif3a Lypla2 Pacsin2 Tm9sf3 Aph1b Pdhb Lrsam1 Mrs2 Ctu2 Arhgef4 Tmem40 Matn2 Spg7 Mipol1 Zbtb7b Slc25a24 Pop1
Mrpl1 Clip1 Trim15 Srpk1 Kmt5b Dlec1 Ccdc116 Cep135 Foxred2 Rspo2 Gpn2 Slc25a32 Cetn4 Nceh1 Csrnp3 Csrp1 Tnfaip1 Megf11 Adap2 Stk4 Ano7 Prpf40b Grm7 Vezf1 Htr4
Rpusd4 Rtn4rl1 Cgnl1 Abca17 Gpank1 Jak1 Kctd8 Camk1d Ndufb9 Nrxn2 Csnk1g1 Fam13a Heca Rassf1 Rnft2 Evi5l Zbtb18 Tpp2 Cacna1c Efna2 Sirt4 Rab27b Tstd1 Slc4a2 Rab32
Ly6g6c Selenow Cplx3 Alpl Trpc6 Rph3a Hook2 Aldh1a2 Tpgs1 Arsa Jade1 Dpy19l4 Cfap54 Ccdc148 Spryd3 Sntg1 Mroh7 Vsir Ripor1 Gria3 Rrm1 Fam98a Vapa Cntln App
Dguok Gm10715 Ralgps1 Rpl41 Esrp2 Rnf4 Scn2a Ccdc13 Nmnat2 Plek2 Cox10 Rere Gstp1 Ppp1r16a Dusp5 Vamp4 Trav5-1 Pcgf1 Ccdc38 Slc35e3 Evx1 Gcsam Rtca Fam185a Smad2
Rab23 Ttpal Cdh18 Zdhhc3 Med30 Exd1 Maf1 Zfp629 Cd151 Lzts1 Cbs Adra1b Decr2 Pde11a Npr1 Etv1 Grb10 Cadps2 Mettl25b Acsf3 Irx6 Alkbh3 L1cam Lamtor3 Zfp593
Ccdc17 Lrrc15 Trex1 Zfp956 Ptger3 Srp9 Otos Camk1 Mdga1 Topaz1 R3hdm1 Vcf2 Sox6 Harbi1 Rasef Mta2 Ermp1 Ptges2 Dbn1 Fbxw8 Tlcd5 Arl5b Zfp759 Etv6 Zfp444
Ptp4a2 Rsf1 Sardh Foxo3 Mospd3 Zfp1006 Stox1 Dlgap5 Dnajc8 Smad6 Fam193a Fhad1 Lrrfip1 Nudt8 Cyp1b1 Nop16 Vps11 Sdhd Nol10 Rpl18 Fras1 Gdpd1 Atg10 Mtcl2 Elavl4
Cenpw Slpi Rab25 Scrib Csmd3 Ldlrad3 Vps28 Samd9l Sec31b Rfc2 Tmsb4x Mrps16 Prss32 Mavs Slc31a2 Vstm5 Adgre5 Nav1 Rbpj Mepce Ckap2l Zfp189 Zfp667 Zfp704 Adamts1
Haus7 Qtrt1 Zfp952 Srrd Tacc3 Zfp341 Ggt6 Tas1r1 Zic1 Nova1 Hs3st4 Cript Prcp Elk1 Cdh3 Poln Smarcb1 Lamtor1 Prim1 Stpg1 Sphkap Ccdc163 Sil1 Pole4 Mpc1
Sh3d19 Sympk Prss38 Sema5b Zscan22 Rapgef3 Atrip Hmgcs2 Tppp3 Ric8b Pik3r5 Thop1 Ssh3 Kbtbd3 Lrrc57 Daxx Pcdha6 Eid2b Isoc2a Efnb2 Ahdc1 Actr2 Ttc32 Baat Srcin1
Cdk9 Decr1 Ppef2 Mesd Slc12a7 Camkk2 Cpeb2 Casd1 Fis1 Paip2 Mllt1 Polm Dhx15 Tmem247 Tmem200c Kcnj11 Blvra Tmem200a Phldb2 Rev3l Mgat4c Zfp663 Cntrl Rmp64 Klhl13
Rpgrip1 Cd164 Suds3 Ncam1 Myo10 Gm10644 Dck Poc1a Dbi Ptk2b Cyb5r3 Prss50 Plcxd1 Slc25a12 Cygb Maff Slc5a8 Ace C1ql4 Rnf141 Trpm1 Xpo5 Copg2 Lemd1 Adcy3
Misp3 Rec114 Rbm48 Sdk2 Grm8 Scrn2 Vip Gng2 Vars2 Plekha8 Eif2ak4 Tlr6 Hsp90b1 Slc9a3 Pms1 Tm4sf1 Pknox2 Hspa5 Ywhah Luc7l2 Actl7b Usp46 Dcph1 Dlg3 Rpusd3
Catsper2 Tmed10 H2-T24 Erich2 Pcdhga10 Cpq Dsp Ntpcr Tmem268 Sh2d3c Morc3 Stard5 Tubg1 Nfkb2 Ncapg2 Gne A630001G21Rik Dnah10 Lrch3 Lsm12 Bspry Mief1 Snapc5 Asgr1 Homer1
Gpc5 Samm50 Tnnt3 Ccdc63 Afp Bambi Dgkh Vil1 Mfsd6l Mgarp Rnf139 Wasf1 Bcdin3d Rpl23 Ppp1ca Lsm11 Sec22b Fth1 Ilf3 Fbxw17 Trmo Nudt5 Med17 Paip2b Abr
Aig1 Ptgfr Col6a2 Pinx1 Rasal3 Epha4 Mrpl23 Doc2b Septin1 Rpgrip1l Alg9 Cnih1 Kif18b Mfn2 C2cd4b Prune2 Fuca1 Spesp1 Mrps18a Ccm2 Sidt2 Calb1 Atp7a Spice1 Tcof1
Cblc Rad54l2 Cplx1 Uba2 Slc6a9 Cntnap1 Zfyve27 Lsm4 Rrs1 Mrps18c Atp5mj Ccdc57 Elovl2 Ferry3 Pip4k2a Esf1 Atosb Tent5b Snhg16 Tedc1 Wipf2 Marchf11 Ddost Cracr2a Tmc8
Gbp5 Ranbp1 Shb Gnao1 Spin1 Sap25 Tpd52 Lamb3 Slc9a1 Rap1b Cage1 Smc2 Slc35b2 Tcam1 Coro2a Nfx1 Chmp4b Cybc1 Rfc1 Pisd Abraxas1 C2cd5 Grb14 Nr3c2 Fgf13
Ggact Rnf39 Rhoj Il18r1 Pik3r2 Ncstn Plch1 Ube2w Atf1 Tcf7l2 Zcchc17 Prkcz Acrbp Tm2d1 Dnajb14 Gtf2f2 Fam149b Raf1 Pkdrej 5730507C01Rik Cnnm3 Abcf2 Sgsm1 Hmox1 Rad51d
Akr1e1 Cenpe Npff Mcm3ap Fam47e Cnnm2 Tarbp2 Itga9 Tsks Ifitm6 Cln3 Eif3j1 Psen1 Pcdhb5 Rhoc Peli1 Tgds Pi16 Tnks2 Tal2 Mtf1 Asb6 Gabrg3 Gsto2 Tmem101
Hps1 Arpc5l Cthrc1 Plod3 Pum1 Ildr1 Fam3c Rab1a Jtb Ube2d2a Polr1f Lyn Sox11 Epo Ap3b2 Fam8a1 Msl2 Cacnb4 Tmc6 Vrk1 Amacr Ptpn20 Vma22 Mfhas1 Map3k20
Haus2 Prmt3 Rpl36 Pir Dgcr8 Zfp940 Sytl1 Scg2 Sox9 Washc1 Arid1a Zbtb7c Nsmce4a Gtf3c3 Apbb1ip Trio Agxt Ykt6 Qser1 Insig1 Rbm12b2 Zcchc8 Bak1 Slc36a1 Nr6a1
Map2k7 Pds5a Spaca1 Pikfyve Ppp1r3c Mtnd1 Irak3 Wac Noc4l Cnot1 Rpl26 Tmeff2 Lrriq4 Adra2b Zfp652 Nudcd3 Tpmt Yae1d1 Brf1 Capn10 Parp3 Rnf7l Ogfod2 Gabrb2 Plscr5
Meltf Rnf113a2 Sp1 Zfyve19 Psmd3 Ints6 Prkdc Wdr41 Ddx54 Disp3 Pcdh9 Mis18bp1 Srl Htra2 Snx18 Fgf14 Mfsd6 Tesmin Aatk Cdipt Slc38a8 Hps4 Scn8a Alox12e Thra
Myo7a Anapc7 Exd2 Ccdc102a Mmp16 Dbil5 Meis3 Kdm1a Xndc1 Top3b Chd8 Rad23b Rai1 Otub1 Sgsm2 Nop2 Micu3 Acot9 Gchfr Arpin Traj15 Gtf2ird1 E030030I06Rik Rpp30 Epb41l5
Mrpl17 Ncoa1 Pwp2 Tfap2c Pkd1l2 Dnal1 Foxe1 Tmcc1 Clip3 Mxra7 Psg16 Zfp688 Clcn1 Lrp2bp Tslp Igkj3 Tcstv6a Setdb2 Dnajc17 Lamb2 Pop4 Prorsd1 Taf10 Zfp12 Zfp763
Nsun5 Wee2 Mapt Hmga2 Zkscan8 Tysnd1 Malsu1 Psd4 Sulf2 Nle1 Gbf1 Hivep2 Pstk Dnaaf5 Ptprf Xrcc4 Sell Xrcc5 Tenm3 Slc60a2a Celf5 Shank1 Fto Cmss1 Adam15
Slbp Calcoco1 Ccdc6 Dpagt1 Mak16 Unc13d Sema6a Ms4a19 Mfap3l Ccdc90b Zmym4 Adgrv1 Cep85 Nrarp Pon3 Rrp9 Dhdds Mettl9 Espn Myh11 Ttll13 Hjurp Ly6g5b Mtln Prmt9
Ubqln2 Mctp1 Calr Fry Ammecr1l Nrg3 Tbc1d9 Klhl24 Arhgef2 Entpd6 Mbtd1 Palm Dlg1 Mtmr2 Rdh5 Zfp281 Trmt6 Fbxl21 Neurl4 Pde4d Psph Paqr3 Mid1 Rad9b Pcdh15
Cd200r1 Hes6 Tent5a Dnajc30 Stard9 Plcb3 Adh1 Trpa1 Dram1 Clec4g Trim14 Prrc2c Zbtb17 Cracdl Btrc Nup85 Ranbp6 Mrm3 Msh5 Gfod2 Shank3 Prr16 Zfp110 Pcdhb14 Capn5
Blcap Mapk8ip2 Nmd3 Cstb Arhgef39 Garnl3 Cfap206 Sec11a Nol6 Prss35 Pcid2 Adcy9 Slc24a3 Grk4 Ckap2 Ddx20 Ski Lmtk3 Pink1 H1f0 Acadvl Gm20458 Kat6b Prkn Mcfd2
Eif2b3 Gpr85 Cth Rnf19b Lrrc3c Fam187b Myadml2 Prodh2 Slc25a34 Emc3 Ccdc88c Mfge8 Pcm1 Tomm6 Acot2 Sfxn4 P4ha1 Rdx Stam2 Bid Ccdc174 Eme2 C1rl Rubcnl Als2
Zfand6 Mrpl3 Lix1 Atp6v1c1 Zfp280d Ttll1 Sema3b Utp3 Dnajc11 Mettl4 Setd7 Poli Ston2 Amdhd1 Fmc1 Depdc1a Sptbn1 Pbx4 Eif3c Bicd1 Rcc2 Spry1 Slc38a10 Tert Rlf
Pxn Rai14 Casc3 Gpr63 Wscd1 Sfpq Ttn Syt14 Gaa Tnfrsf1a Strip2 Sgf29 Creb5 Snx7 Pcdhb6 Mrpl21 Msh2 Stoml2 Plxnd1 Rbpjl Copg1 Aaas Tmod4 Pecam1 Eno4
Slc52a3 Get1 Rasal1 Cryz Esco1 Golga3 Spin4 Kcnk5 Chn1 Klhdc2 Ndufa6 Zfp319 Pvr Nek7 Kcnma1 Bok Zfp40 Rxylt1 Adgrb1 Ascc2 Dnm1 Zmiz2 Wdr91 Qki Trav18
Nrxn3 Utp23 Xaf1 Ctnnbl1 Zc3h3 Maf Ca10 Zglp1 Efnb3 Gfap Fam219b Psmd8 Adipor1 Npl Ubxn6 Capzb Tgfb1i1 Pcdhga9 Msl3l2 Dtx2 Dner Ppp3ca Ovca2 Crispld2 Eif4a3
Ccdc107 Pcdhgc3 Pmpcb Naa35 Kcnh3 Trip10 Efnb1 Zfp536 Ube3a Adgrl2 Ubfd1 Wdr37 Fbxo47 Cnst Gm6871 Nol9 Ddx3x Uchl3 Ltbp1 Eif4a2 Nrgn Rasd1 H2ac18 Ipo9 Casp9
Nat9 Fra10ac1 Hbp1 Sgsm3 Zfp512b Man2a1 B3gnt3 Shbg Zfat Dna2 Frem3 Ptn Mmgt2 Dus4l Mtss1 Slc25a22 Asic3 Btnl10 Rmdn3 Trav12-3 Urgcp Rpl18a Naa20 Pih1d1 Atg16l2
Tmod2 Lss Dusp23 Usp19 Nob1 Itsn1 Chd3 Zfp263 Borcs5 Cdk6 Ap1ar Snrk Nkain3 Banp Prkch Cnbd2 Ddx59 Ahsa2 Rsph6a Oas1d Mtmr6 Tmem107 Ipo7 Asb7 Idua
Zfp36l3 Kiaa1522 C1s1 Upk2 Comtd1 Dnajc24 Hormad1 Npepl1 Mogs Rab27a Snrnp25 Asb4 Epb41l4b Cep131 Spmip7 Gfpt2 Ntn5 Plagl2 Tmem45b Meox2 Smim1 Pigf Ccna2 P2rx7 Vgll4
Ndufs7 Vps51 Phospho2 Snai1 Kcnip1 Mpdu1 Rcan2 Nras Scgb1c1 Zfp51 Haghl Pigw Bst2 Tbx2 Tcf4 Nphp3 Ahsa1 Phactr3 Rsl24d1 Efcc1 Mycn Mrps2 Ppox Sema3a Blm
Rragb Clpb Zfp346 Fam222b Adamtsl5 Tekt5 E4f1 Ppil2 Bmp1 Klf3 Churc1 St7l Thoc3 Pced1a Sh3kbp1 Mtnd4l Phf21b Pcyox1l Gm28778 Mgme1 Mt3 Rnf220 Traf5 Slc5a6 Tom1
Osgepl1 Lsm2 Syt8 Atosa Slitrk4 Pkp4 Ppp3r1 Nedd8 Dap3 6430548M08Rik Cacna1i Celsr3 Dll1 Slc14a1 Psca Fam171a2 Jak2 Sco2 Slc12a5 Hdac5 Ndufa3 Pus7 Max Ccdc150 Tdrd3
Yipf4 Pias3 Mad1l1 Zfp995 Klhl7 Rundc1 Ltbp2 Ccr10 Tubgcp3 U2surp Traf7 Polr3b Gm9955 Psap Fam124a Hexb Pde4a Myh9 Cfap69 Tmem132a Rbbp5 Nlrc4 Cntrob Gjc2 Dnah17
Rnf170 Tmed2 Setd3 Pex5 Nags Gnpda2 Tmem163 Nudt1 Ext1 Ngdn Or10ah1-ps1 Exosc7 Psme1 Pcdha1 Gmnn Myof Lrp6 Adh5 Ankrd61 Eif2b4 Tcerg1 Aldh1l2 Tubgcp6 Ttll10 Cacng3
Tapbp Erlec1 Trav17 Prss27 Glt8d2 Ranbp2 Entpd1 Spata3 Bcl7c Osbpl9 Triap1 Ephb1 Mief2 Mtg2 Prickle4 Ift57 Ankle1 Ak3 Mapkapk5 Cdc42bpa Anp32a Mkrn2 Cep41 Gtpbp8 Sema4f
Sulf1 Celsr2 Atp5mc1 Bms1 Sptssb Kdm3a Hscb Rpp25l Atf6 Atg5 Pcnx2 Syn2 Zeb2 Slc4a1ap Il11ra1 Nek9 Zfp963 Zfp93 Psmd5 Lrrtm1 Hinfp Dnajb12 Csdc2 Trak2 Pag1
Ubl7 Rpl12 Ywhag Ints14 Maskbp3 Pcsk6 Raet1e Ildr2 Lrrtm2 Clec2d Lmnb2 Tor1aip2 Jdp2 Scn3a Med13 Cox19 Btc Lipa Mybbp1a Sfr1 Ramp3 Fabp12 4930407I10Rik Igkv8-19 Zfp68
Ift88 Zfp184 Ppp2r1a Atpaf1 Cdk18 Mtus2 Ubxn2b Tmcc2 Apba2 Selenoo Gm10797 Dlgap4 Pgghg Atn1 Il10ra Rpl37 Mapk8ip3 Rpl23a Gtf2h5 Exoc3 Rnf44 Mapkapk3 Mdga2 Yipf3 Tll1
Kctd19 Sh3bgrl2 Apbb2 Dnajc18 Rpl5 Selenos Fgd6 Or6b6 Usf2 Necap1 Prlr Ift56 Khk Nop56 Nutf2 Timm17a Ascl4 Rnf150 Fdxr Gli1 Ptpru Sf3a3 Ap5b1 Rgs14 Sphk2
Pcbp2 Fdxacb1 Pkn2 Ccnc Pfn2 Stx16 Sgo1 Hspd1 Sh3bp5 Vpreb1a Coq8b Scara5 Scnm1 Cxxc1 Zfp57 Ptprs
